Organism: Homo sapiens
Source: miEAA, miRWalk GO mature

microRNAs (4):
hsa-miR-16-5p, hsa-miR-98-5p, hsa-miR-215-5p, hsa-miR-192-5p

microRNA set: GO0008171 o methyltransferase activity
